# Bartter disease type 2

Organism: Rattus norvegicus
Source: Alliance of Genome Resources disease annotations
Evidence codes: IEA electronic annotation

A Bartter disease that has material basis in homozygous or compound heterozygous mutation in the potassium channel ROMK gene (KCNJ1) on chromosome 11q24.

Associated genes (1):
- Kcnj1 (potassium inwardly-rectifying channel, subfamily J, member 1): implicated via orthology, IEA based on KCNJ1 (Hsa), Kcnj1 (Mmu)

Identifier: DOID:0110143
Synonyms: BARTS2; Bartter syndrome type 2; Bartter syndrome type 2 antenatal; Hyperprostaglandin E syndrome 2; HYPOKALEMIC ALKALOSIS WITH HYPERCALCIURIA 2, ANTENATAL; KCNJ1-RELATED CONDITION
Parent terms: is a Bartter disease
